Organism: Mus musculus
Source: miEAA, NPInter mature

microRNAs (1):
- mmu-miR-6240

microRNA set: Vaultrc5
